Naloxone Action Pathway
Mus musculus, SMPDB, Enrichment Map gene sets

Identifier: SMP0000688
Note: members projected from human orthologs

Genes (25):
- Adra1a (adrenergic receptor, alpha 1a)
- Atp1a1 (ATPase, Na+/K+ transporting, alpha 1 polypeptide)
- Atp1a2 (ATPase, Na+/K+ transporting, alpha 2 polypeptide)
- Atp1a3 (ATPase, Na+/K+ transporting, alpha 3 polypeptide)
- Atp1b1 (ATPase, Na+/K+ transporting, beta 1 polypeptide)
- Atp1b2 (ATPase, Na+/K+ transporting, beta 2 polypeptide)
- Atp1b3 (ATPase, Na+/K+ transporting, beta 3 polypeptide)
- Cacna1a (calcium channel, voltage-dependent, P/Q type, alpha 1A subunit)
- Cacna2d2 (calcium channel, voltage-dependent, alpha 2/delta subunit 2)
- Cacnb1 (calcium channel, voltage-dependent, beta 1 subunit)
- Chrna4 (cholinergic receptor, nicotinic, alpha polypeptide 4)
- Chrnb2 (cholinergic receptor nicotinic beta 2 subunit)
- Drd1 (dopamine receptor D1)
- Grin1 (glutamate receptor, ionotropic, NMDA1 (zeta 1))
- Grin2a (glutamate receptor, ionotropic, NMDA2A (epsilon 1))
- Htr1a (5-hydroxytryptamine (serotonin) receptor 1A)
- Kcnd2 (potassium voltage-gated channel, Shal-related family, member 2)
- Oprm1 (opioid receptor, mu 1)
- Pcsk2 (proprotein convertase subtilisin/kexin type 2)
- Pomc (pro-opiomelanocortin-alpha)
- Scn10a (sodium channel, voltage-gated, type X, alpha)
- Scn1b (sodium channel, voltage-gated, type I, beta)
- Slc6a2 (solute carrier family 6 (neurotransmitter transporter, noradrenalin), member 2)
- Slc6a3 (solute carrier family 6 (neurotransmitter transporter, dopamine), member 3)
- Slc6a4 (solute carrier family 6 (neurotransmitter transporter, serotonin), member 4)
